# GDP catabolic process

Organism: Bos taurus
Source: Gene Ontology annotations
Aspect: biological process
Evidence codes: IEA electronic annotation

The chemical reactions and pathways resulting in the breakdown of GDP, guanosine 5'-diphosphate.

Genes annotated directly (1):
- NUDT18 (nudix hydrolase 18): involved in, IEA

Identifier: GO:0046712
Synonyms: GDP breakdown; GDP catabolism; GDP degradation
Parent terms: is a purine ribonucleotide catabolic process; is a purine ribonucleoside diphosphate catabolic process; is a GDP metabolic process
